Organism: Homo sapiens
Source: LncTarD

Positively regulated targets (1):
- HIF1A (hypoxia inducible factor 1 subunit alpha): Intervertebral disc degeneration, ceRNA(miR-138), cell proliferation(+); PMID 28543639

Regulator (lncRNA or gene): RP11-296A18.3 (long independently transcribed non-coding RNA 1562)
